Organism: Homo sapiens
Source: Enrichr library Virus-Host PPI P-HIPSTer 2020
Set type: human proteins that interact, or are predicted to interact, with a virus or viral protein
Resource: http://phipster.org/

Genes (53):
ABL1 APP ATM BAG3 BRCA1 CALR CBX5 CD8A CDK2 CSNK2A1 CTNNB1 CUL1 CUL3 DIAPH1 EGFR EP300 ESR1 EVL EZR FASLG FN1 GRB2 GSK3B HSP90AA1 HSP90AB1
LILRB1 MSN NPM1 PFAS PKM PLEC SFN SQSTM1 SRC SRPK2 STAT1 STAT3 SUMO2 TAP2 TERF1 TERF2 TP53 TRAF2 TRIB3 VARS1 VCAM1 VCP YWHAB YWHAE YWHAG
YWHAH YWHAQ YWHAZ

Gene list: Norovirus Hu/GII-4/CGMH12/2007/TW full_polyprotein 1..1699
